# MP_ABNORMAL_HIPPOCAMPUS_DEVELOPMENT

Organism: Mus musculus
Source: MSigDB 2026.2.Mm, Mammalian Phenotype Ontology

improper differentiation of the hippocampus

Members (20):
Arx Chn2 Gli3 Id4 Lef1 Lhx5 Lmx1a Mbd1 Mdk Neurod1 Nfib Nr4a3 Psen1 Ptpn6 Sema3f Tlr3 Trp73 Zbtb20 Zfp521 Zic5

Exact source: MP:0000808
